# Primary Osteosarcoma

Organism: Homo sapiens
Source: Harmonizome dataset DisGeNET Gene-Disease Associations
Set type: disease
Association: gene-disease associations curated from genetic association studies
Measurement: genetic association by data aggregation from genome-wide association and other genetic association studies

Genes (24):
PRAME, PIK3CG, AMOT, CAV1, RPL7A, EGFR, PIK3CB, PPARG, MME, WNT6, MMP2, ERBB4, EPAS1, MED12, PAK5, VWF, EWSR1, MDM2, MMP3, PIK3CD, PLAAT3, ERBB2, DPP4, PIK3CA

Link: https://www.disgenet.org/browser/0/1/0/C4543929
